Organism: Homo sapiens
Source: miEAA, MNDR precursor

microRNAs (545):
hsa-let-7a-1, hsa-let-7a-2, hsa-let-7a-3, hsa-let-7b, hsa-let-7c, hsa-let-7d, hsa-let-7e, hsa-let-7f-1, hsa-let-7f-2, hsa-let-7g, hsa-let-7i, hsa-mir-1-1, hsa-mir-1-2, hsa-mir-100, hsa-mir-101-1, hsa-mir-101-2, hsa-mir-103a-1, hsa-mir-103a-2, hsa-mir-103b-1, hsa-mir-103b-2, hsa-mir-105-1, hsa-mir-105-2, hsa-mir-106a, hsa-mir-106b, hsa-mir-107,
hsa-mir-10a, hsa-mir-10b, hsa-mir-1179, hsa-mir-1180, hsa-mir-1181, hsa-mir-1183, hsa-mir-1202, hsa-mir-1207, hsa-mir-122, hsa-mir-1224, hsa-mir-1227, hsa-mir-1228, hsa-mir-1229, hsa-mir-1231, hsa-mir-1233-1, hsa-mir-1233-2, hsa-mir-1234, hsa-mir-1236, hsa-mir-124-1, hsa-mir-124-2, hsa-mir-124-3, hsa-mir-1245a, hsa-mir-1245b, hsa-mir-1246, hsa-mir-1247,
hsa-mir-1249, hsa-mir-1256, hsa-mir-1258, hsa-mir-125a, hsa-mir-125b-1, hsa-mir-125b-2, hsa-mir-126, hsa-mir-1260a, hsa-mir-1266, hsa-mir-127, hsa-mir-1271, hsa-mir-1273c, hsa-mir-1275, hsa-mir-128-1, hsa-mir-128-2, hsa-mir-1285-1, hsa-mir-1285-2, hsa-mir-1286, hsa-mir-1287, hsa-mir-129-1, hsa-mir-129-2, hsa-mir-1290, hsa-mir-1293, hsa-mir-1296, hsa-mir-1297,
hsa-mir-1299, hsa-mir-1301, hsa-mir-1302-1, hsa-mir-1302-2, hsa-mir-1302-3, hsa-mir-1302-4, hsa-mir-1302-5, hsa-mir-1302-6, hsa-mir-1302-7, hsa-mir-1302-8, hsa-mir-1303, hsa-mir-1305, hsa-mir-130a, hsa-mir-130b, hsa-mir-132, hsa-mir-1322, hsa-mir-1323, hsa-mir-133a-1, hsa-mir-133a-2, hsa-mir-134, hsa-mir-135a-1, hsa-mir-135a-2, hsa-mir-135b, hsa-mir-136, hsa-mir-137,
hsa-mir-138-1, hsa-mir-138-2, hsa-mir-139, hsa-mir-140, hsa-mir-141, hsa-mir-142, hsa-mir-143, hsa-mir-144, hsa-mir-145, hsa-mir-1469, hsa-mir-146a, hsa-mir-146b, hsa-mir-1471, hsa-mir-147a, hsa-mir-147b, hsa-mir-148a, hsa-mir-148b, hsa-mir-149, hsa-mir-150, hsa-mir-151a, hsa-mir-151b, hsa-mir-152, hsa-mir-153-1, hsa-mir-153-2, hsa-mir-154,
hsa-mir-155, hsa-mir-15a, hsa-mir-15b, hsa-mir-16-1, hsa-mir-16-2, hsa-mir-17, hsa-mir-181a-1, hsa-mir-181a-2, hsa-mir-181b-1, hsa-mir-181b-2, hsa-mir-181c, hsa-mir-181d, hsa-mir-182, hsa-mir-1827, hsa-mir-183, hsa-mir-184, hsa-mir-185, hsa-mir-186, hsa-mir-187, hsa-mir-188, hsa-mir-18a, hsa-mir-18b, hsa-mir-1909, hsa-mir-190a, hsa-mir-190b,
hsa-mir-191, hsa-mir-1915, hsa-mir-192, hsa-mir-193a, hsa-mir-193b, hsa-mir-194-1, hsa-mir-194-2, hsa-mir-195, hsa-mir-196a-1, hsa-mir-196a-2, hsa-mir-196b, hsa-mir-197, hsa-mir-198, hsa-mir-199a-1, hsa-mir-199a-2, hsa-mir-199b, hsa-mir-19a, hsa-mir-19b-1, hsa-mir-19b-2, hsa-mir-200a, hsa-mir-200b, hsa-mir-200c, hsa-mir-202, hsa-mir-204, hsa-mir-205,
hsa-mir-206, hsa-mir-208a, hsa-mir-208b, hsa-mir-20a, hsa-mir-20b, hsa-mir-21, hsa-mir-210, hsa-mir-211, hsa-mir-2110, hsa-mir-212, hsa-mir-214, hsa-mir-215, hsa-mir-216a, hsa-mir-216b, hsa-mir-217, hsa-mir-218-1, hsa-mir-218-2, hsa-mir-22, hsa-mir-221, hsa-mir-222, hsa-mir-223, hsa-mir-224, hsa-mir-2355, hsa-mir-23a, hsa-mir-23b,
hsa-mir-24-1, hsa-mir-24-2, hsa-mir-25, hsa-mir-26a-1, hsa-mir-26a-2, hsa-mir-26b, hsa-mir-27a, hsa-mir-27b, hsa-mir-28, hsa-mir-2861, hsa-mir-296, hsa-mir-297, hsa-mir-298, hsa-mir-299, hsa-mir-29a, hsa-mir-29b-1, hsa-mir-29b-2, hsa-mir-29c, hsa-mir-300, hsa-mir-301a, hsa-mir-301b, hsa-mir-302a, hsa-mir-302b, hsa-mir-302c, hsa-mir-302d,
hsa-mir-302e, hsa-mir-302f, hsa-mir-30a, hsa-mir-30b, hsa-mir-30c-1, hsa-mir-30c-2, hsa-mir-30d, hsa-mir-30e, hsa-mir-31, hsa-mir-3130-1, hsa-mir-3130-2, hsa-mir-3148, hsa-mir-3151, hsa-mir-3163, hsa-mir-3179-1, hsa-mir-3179-2, hsa-mir-3179-3, hsa-mir-3186, hsa-mir-3196, hsa-mir-32, hsa-mir-320a, hsa-mir-320b-1, hsa-mir-320b-2, hsa-mir-320c-1, hsa-mir-320c-2,
hsa-mir-320d-1, hsa-mir-320d-2, hsa-mir-320e, hsa-mir-323a, hsa-mir-323b, hsa-mir-324, hsa-mir-325, hsa-mir-326, hsa-mir-328, hsa-mir-329-1, hsa-mir-329-2, hsa-mir-330, hsa-mir-331, hsa-mir-335, hsa-mir-337, hsa-mir-338, hsa-mir-339, hsa-mir-33a, hsa-mir-33b, hsa-mir-340, hsa-mir-342, hsa-mir-345, hsa-mir-346, hsa-mir-34a, hsa-mir-34b,
hsa-mir-34c, hsa-mir-361, hsa-mir-362, hsa-mir-363, hsa-mir-365a, hsa-mir-365b, hsa-mir-367, hsa-mir-369, hsa-mir-370, hsa-mir-371a, hsa-mir-372, hsa-mir-373, hsa-mir-374a, hsa-mir-374b, hsa-mir-376a-1, hsa-mir-376a-2, hsa-mir-376b, hsa-mir-376c, hsa-mir-377, hsa-mir-378a, hsa-mir-378b, hsa-mir-378c, hsa-mir-378d-1, hsa-mir-378d-2, hsa-mir-378e,
hsa-mir-378f, hsa-mir-378g, hsa-mir-378h, hsa-mir-378i, hsa-mir-379, hsa-mir-381, hsa-mir-382, hsa-mir-383, hsa-mir-384, hsa-mir-3940, hsa-mir-409, hsa-mir-410, hsa-mir-411, hsa-mir-421, hsa-mir-422a, hsa-mir-423, hsa-mir-424, hsa-mir-425, hsa-mir-4257, hsa-mir-429, hsa-mir-4306, hsa-mir-431, hsa-mir-432, hsa-mir-433, hsa-mir-448,
hsa-mir-449a, hsa-mir-449b, hsa-mir-449c, hsa-mir-450a-1, hsa-mir-450a-2, hsa-mir-450b, hsa-mir-451a, hsa-mir-451b, hsa-mir-452, hsa-mir-454, hsa-mir-455, hsa-mir-483, hsa-mir-484, hsa-mir-485, hsa-mir-487a, hsa-mir-487b, hsa-mir-488, hsa-mir-489, hsa-mir-490, hsa-mir-491, hsa-mir-492, hsa-mir-493, hsa-mir-494, hsa-mir-495, hsa-mir-497,
hsa-mir-498, hsa-mir-499a, hsa-mir-499b, hsa-mir-500a, hsa-mir-500b, hsa-mir-501, hsa-mir-502, hsa-mir-503, hsa-mir-504, hsa-mir-505, hsa-mir-506, hsa-mir-507, hsa-mir-508, hsa-mir-509-1, hsa-mir-509-2, hsa-mir-509-3, hsa-mir-510, hsa-mir-511, hsa-mir-512-1, hsa-mir-512-2, hsa-mir-513a-1, hsa-mir-513a-2, hsa-mir-513b, hsa-mir-513c, hsa-mir-514a-1,
hsa-mir-514a-2, hsa-mir-514a-3, hsa-mir-515-1, hsa-mir-515-2, hsa-mir-516a-1, hsa-mir-516a-2, hsa-mir-516b-1, hsa-mir-516b-2, hsa-mir-517a, hsa-mir-517c, hsa-mir-518a-1, hsa-mir-518a-2, hsa-mir-518b, hsa-mir-518c, hsa-mir-518e, hsa-mir-518f, hsa-mir-519a-1, hsa-mir-519a-2, hsa-mir-519b, hsa-mir-519c, hsa-mir-519d, hsa-mir-519e, hsa-mir-520a, hsa-mir-520b, hsa-mir-520c,
hsa-mir-520d, hsa-mir-520e, hsa-mir-520f, hsa-mir-520g, hsa-mir-520h, hsa-mir-521-1, hsa-mir-521-2, hsa-mir-522, hsa-mir-523, hsa-mir-524, hsa-mir-525, hsa-mir-526a-1, hsa-mir-526a-2, hsa-mir-526b, hsa-mir-527, hsa-mir-532, hsa-mir-539, hsa-mir-542, hsa-mir-544a, hsa-mir-544b, hsa-mir-545, hsa-mir-548a-1, hsa-mir-548a-2, hsa-mir-548a-3, hsa-mir-548b,
hsa-mir-548c, hsa-mir-548d-1, hsa-mir-548d-2, hsa-mir-550a-1, hsa-mir-550a-2, hsa-mir-550a-3, hsa-mir-550b-1, hsa-mir-550b-2, hsa-mir-551a, hsa-mir-552, hsa-mir-557, hsa-mir-561, hsa-mir-564, hsa-mir-567, hsa-mir-569, hsa-mir-570, hsa-mir-571, hsa-mir-572, hsa-mir-574, hsa-mir-575, hsa-mir-577, hsa-mir-582, hsa-mir-583, hsa-mir-584, hsa-mir-589,
hsa-mir-590, hsa-mir-591, hsa-mir-592, hsa-mir-593, hsa-mir-595, hsa-mir-596, hsa-mir-598, hsa-mir-599, hsa-mir-600, hsa-mir-601, hsa-mir-602, hsa-mir-603, hsa-mir-605, hsa-mir-608, hsa-mir-610, hsa-mir-611, hsa-mir-612, hsa-mir-614, hsa-mir-615, hsa-mir-616, hsa-mir-617, hsa-mir-619, hsa-mir-621, hsa-mir-622, hsa-mir-624,
hsa-mir-625, hsa-mir-627, hsa-mir-628, hsa-mir-629, hsa-mir-630, hsa-mir-632, hsa-mir-633, hsa-mir-635, hsa-mir-636, hsa-mir-637, hsa-mir-638, hsa-mir-640, hsa-mir-641, hsa-mir-642a, hsa-mir-642b, hsa-mir-646, hsa-mir-647, hsa-mir-648, hsa-mir-650, hsa-mir-652, hsa-mir-654, hsa-mir-655, hsa-mir-657, hsa-mir-658, hsa-mir-659,
hsa-mir-660, hsa-mir-661, hsa-mir-662, hsa-mir-663a, hsa-mir-663b, hsa-mir-668, hsa-mir-671, hsa-mir-675, hsa-mir-7-1, hsa-mir-7-2, hsa-mir-7-3, hsa-mir-708, hsa-mir-711, hsa-mir-718, hsa-mir-744, hsa-mir-758, hsa-mir-760, hsa-mir-765, hsa-mir-766, hsa-mir-767, hsa-mir-769, hsa-mir-873, hsa-mir-874, hsa-mir-885, hsa-mir-9-1,
hsa-mir-9-2, hsa-mir-9-3, hsa-mir-922, hsa-mir-92a-1, hsa-mir-92a-2, hsa-mir-92b, hsa-mir-93, hsa-mir-933, hsa-mir-935, hsa-mir-938, hsa-mir-941-1, hsa-mir-941-3, hsa-mir-941-4, hsa-mir-942, hsa-mir-944, hsa-mir-95, hsa-mir-96, hsa-mir-98, hsa-mir-99a, hsa-mir-99b

microRNA set: Anxiety disorders
